Set: RNA polymerase II basal transcription factor binding (GO:0001091)
Species: Saccharomyces cerevisiae
Database: YeastEnrichr library GO Molecular Function 2018
Set type: genes annotated to a Gene Ontology molecular function

Genes (9):
ADR1, BDF1, BDF2, GAL11, MED11, RAP1, RGR1, TFA1, TFA2
